internode region of axon
Canis lupus familiaris, Gene Ontology annotations

An axon part that is located between the nodes of Ranvier and surrounded by compact myelin sheath.

Identifier: GO:0033269
Synonyms: internode
Parent terms: is a cellular anatomical structure; part of main axon
Aspect: cellular component
Evidence codes: IBA biological aspect of ancestor; IEA electronic annotation

Genes annotated directly (3):
- TUBB4A (tubulin beta 4A class IVa): located in, IEA
- ERMN (ermin): is active in, IBA | located in, IEA
- MBP (myelin basic protein): is active in, IBA | located in, IEA
